positive regulation of DNA endoreduplication
Bos taurus, Gene Ontology annotations

Any process that activates or increases the frequency, rate or extent of DNA endoreduplication.

Identifier: GO:0032877
Synonyms: positive regulation of DNA endoreplication; positive regulation of DNA re-duplication; up regulation of DNA endoreduplication; up-regulation of DNA endoreduplication; upregulation of DNA endoreduplication
Parent terms: is a regulation of DNA endoreduplication; is a positive regulation of cell cycle process; is a positive regulation of DNA-templated DNA replication
Regulates: positively regulates DNA endoreduplication
Aspect: biological process
Evidence codes: ISS sequence or structural similarity

Genes annotated directly (2):
- E2F8 (E2F transcription factor 8): involved in, ISS
- E2F7 (E2F transcription factor 7): involved in, ISS
